UACC62_SKIN
Homo sapiens, Harmonizome dataset CCLE Cell Line Proteomics

Melanoma cell line (Cancer Cell Line Encyclopedia)

Link: https://depmap.org/portal/cell_line/UACC62_SKIN
Set type: cell line
Association: gene-cell line associations by differential expression of genes across cell lines
Measurement: protein expression by mass spectrometry

Genes (340):
RALBP1, TATDN3, RPP25L, CTNND1, GIGYF1, FTH1, CNN1, AK5, EPM2AIP1, CYP4F12, SERPINB3, BTN3A3, AARSD1, LRRC20, MIB1, MRPS21, FXR1, NUP35, NFKBIA, CSNK1E, RBMX2, CCNA2, TRIM26, HNRNPA1, NIP7,
CFB, PNPO, PRRT3, CLDND1, TUT1, NKX2-1, RPAIN, BCLAF3, DOCK1, TATDN1, TRADD, CYB5A, CNPY4, CMPK2, HMG20B, FUS, MRPL33, EFCAB7, STRIP1, TRIM14, MLYCD, CSTF1, ARRB2, PCID2, N4BP3,
RPS16, TOM1, RPL3, SIDT2, XRCC5, MCTP2, TBPL1, NHP2, ALDH7A1, ALB, MCCC1, RFX2, VEGFA, PTGS1, ANKIB1, KNSTRN, NOL4L, RPL19, LAMB1, WRAP53, TARS1, TMEM231, HNRNPUL2, CNOT2, ABCB4,
CEP41, TRIP13, RUNX2, ARRDC1, SMARCAD1, MLF2, ZC3HAV1L, BUD23, RPL23A, PTPMT1, HNRNPU, FBXO5, AXIN1, ARHGAP32, MVD, ABHD13, TP53RK, PPIB, CALD1, TGFB1I1, LEO1, GDAP2, HNRNPUL1, FBLIM1, SLC43A3,
UBXN1, NAGPA, RSRC1, MINPP1, CHTF8, CAPRIN1, TBC1D22A, CHTOP, RRAGC, KCTD9, MKNK1, DPF2, CEBPG, TBC1D5, TFPT, AHDC1, COPB1, HMBS, TRMT2A, RBPJ, SV2A, BROX, CCN1, PTDSS2, HNRNPA3,
RMND5A, IVD, LSR, WDR77, HIRIP3, SET, POT1, DYNC1I1, LZTFL1, LUC7L2, BCL2L12, SUPT7L, SUPT16H, TNK2, SRBD1, NCKIPSD, KANSL3, INTS11, MYO5C, PDLIM5, MED17, ATRIP, GON7, SF3A1, NPEPPS,
DNAJC15, KIF5A, TRMT13, NDUFAF5, CSRP3, ZFP36L1, CCS, ASH1L, MTMR3, SPP1, MAK16, DCBLD1, WIZ, MANEA, ATP1B3, ACTR1B, ALKBH6, MAPK8IP3, SLC26A6, SNX16, PSRC1, ABCD3, HSPA2, ZBTB14, RAB27B,
HYOU1, BAHD1, ZGPAT, VPS8, RTF2, CDH13, SEC31A, GLMN, ZHX3, WDR1, PUSL1, KRT79, PPFIBP2, ZNF552, RXRG, ANGEL1, BLTP3B, CNGB1, CHRNE, FBL, LEMD2, PDS5B, COL6A3, USP16, NASP,
LAMTOR5, CACYBP, ZNF281, SCARF2, CARHSP1, LTA4H, ACYP2, SAP30BP, SPINT2, PBX2P1, COMMD10, XPO1, RPS9, BCKDHB, GNAS, C2CD2, PRAF2, MCU, SCRN3, SIRT6, NOTCH3, SNX6, GNPDA1, ROCK1, AGGF1,
COG3, ZNF414, NECTIN4, NDUFA7, FUBP1, GPX3, ABHD10, OTULIN, STK38, PSMC5, SGO1, ZC3H12C, SH3BP5L, NAGA, ARAF, HSPH1, SYF2, PSMC1, LENG9, CPS1, LIN54, DHCR24, RNF181, JAG1, HDAC3,
WDR48, DNM2, SCN11A, TRANK1, GBP1, PLSCR1, DDX39B, MARCKS, FGFBP1, SMIM13, PAX9, ENSA, SPIN4, POLDIP2, CRTAP, DAXX, BICRA, PRPF6, SLC38A10, RBM19, ZDHHC21, ATG3, KRT6A, RAB7A, PPRC1,
PHF3, CTAGE15, ABRAXAS2, PCBP2, CACUL1, AGPS, TYMP, CDC42EP1, ITGB4, KIAA0319L, SLC31A1, ANKMY2, CNOT3, EMC8, FAM117B, SPRY2, HSD17B7, TLK2, VTI1A, KAT6A, RNF214, APLP2, SCRN2, IQCN, ZNF638,
NHSL3, ACIN1, TRMT1L, RANGRF, FBLN1, HSD17B4, RAPGEF6, CCDC134, RNF169, INO80, ERCC6, GMIP, PRPF31, EXOC7, PPL, PLCB2, ATF6B, UQCRC2, NBEAL1, CERS5, EVC2, PKP3, WIPF2, CXADR, CLNS1A,
ZHX2, SLC16A7, TXNL4B, PITPNA, NBEAL2, FGFR1, GEMIN5, TM9SF2, DUSP22, HYI, MCM5, PCBP3, METAP1, LASP1, AAR2
